Organism: Homo sapiens
Source: Harmonizome dataset HMDB Metabolites of Enzymes
Set type: metabolite
Association: protein-metabolite associations by manual literature curation
Measurement: association by literature curation

Genes (34):
PNLIPRP1, MOGAT1, APOB, LPL, MOGAT3, SLC27A1, PNLIPRP2, PNLIP, LIPE, DGAT1, PNPLA3, CPT1A, LIPC, PNPLA4, APOC3, PLB1, DGAT2, CEL, APOA5, LIPG, CD36, CPT1B, MTTP, P4HB, CES1,
APOA1, LIPF, APOE, MOGAT2, LIPA, CETP, MGLL, CPT2, APOA4

Set: TG(22:0/20:4(5Z,8Z,11Z,14Z)/22:6(4Z,7Z,10Z,13Z,16Z,19Z))
Link: http://www.hmdb.ca/metabolites/HMDB46754
